# MYRF

Organism: Homo sapiens
Source: miEAA, miRTarBase mature

microRNAs (29):
hsa-miR-1299, hsa-miR-145-5p, hsa-miR-17-3p, hsa-miR-204-5p, hsa-miR-211-5p, hsa-miR-2861, hsa-miR-3120-3p, hsa-miR-330-5p, hsa-miR-376a-3p, hsa-miR-376b-3p, hsa-miR-378a-3p, hsa-miR-378b, hsa-miR-378c, hsa-miR-378d, hsa-miR-378e, hsa-miR-378f, hsa-miR-378h, hsa-miR-378i, hsa-miR-3938, hsa-miR-422a, hsa-miR-4638-3p, hsa-miR-4755-5p, hsa-miR-4782-5p, hsa-miR-5006-3p, hsa-miR-516b-5p,
hsa-miR-5706, hsa-miR-623, hsa-miR-6832-3p, hsa-miR-8080
